Organism: Macaca mulatta
Source: Gene Ontology annotations
Aspect: biological process
Evidence codes: IEA electronic annotation; ISS sequence or structural similarity

Genes annotated directly (2):
- BMP4 (bone morphogenetic protein 4): involved in, IEA
- OMA1 (OMA1 zinc metallopeptidase): involved in, ISS

GO term: negative regulation of branching involved in ureteric bud morphogenesis
Any process that decreases the rate, frequency or extent of branching involved in ureteric bud morphogenesis, the process in which the branching structure of the ureteric bud is generated and organized. The ureteric bud is an epithelial tube that grows out from the metanephric duct. The bud elongates and branches to give rise to the ureter and kidney collecting tubules.
Identifier: GO:0090191
Parent terms: is a negative regulation of multicellular organismal process; is a regulation of branching involved in ureteric bud morphogenesis; is a negative regulation of morphogenesis of an epithelium
Regulates: negatively regulates branching involved in ureteric bud morphogenesis
